# formimidoyltetrahydrofolate cyclodeaminase activity

Organism: Rattus norvegicus
Source: Gene Ontology annotations
Aspect: molecular function
Evidence codes: IBA biological aspect of ancestor; IDA direct assay; IEA electronic annotation; ISO sequence orthology; TAS traceable author statement

Catalysis of the reaction: 5-formimidoyltetrahydrofolate + 2 H+ = 5,10-methenyltetrahydrofolate + NH4.

Genes annotated directly (1):
- Ftcd (formimidoyltransferase cyclodeaminase): enables, TAS PMID:12160147; IDA PMID:9677387; IEA; IBA; 1 more

Identifier: GO:0030412
Parent terms: is a ammonia-lyase activity
